# regulation of postsynaptic membrane potential

Organism: Homo sapiens
Source: Harmonizome dataset GO Biological Process Annotations 2025
Set type: biological process
Association: gene-biological process associations from curated gene annotations
Measurement: association by literature curation

Any process that modulates the establishment or extent of the postsynaptic membrane potential, which is generated by changes in the membrane potential of the post synaptic neuron that receives information at a synapse. The presynaptic neuron releases neurotransmitters into the synaptic cleft which bind to receptors on the postsynaptic neuron. After being bound by the neurotransmitters, these receptors can open or close an ion channel, allowing ions to enter or leave the cell and therefore altering the membrane potential of the postsynaptic neuron. (Gene Ontology, GO_0060078)

Genes (27):
AKT1, ARRB2, CHRFAM7A, CHRNA3, CHRNA4, DRD2, DRD4, GLRA1, GPRIN1, GRID2, GRIN2A, GRIN2B, GRIN2C, GRIN2D, GSK3A, GSK3B, INSYN1, INSYN2A, LRRK2, MAPK8IP2, MEF2C, MPP2, NLGN3, NPAS4, NPFF,
RAB3GAP1, SLTM

Link: http://amigo.geneontology.org/amigo/term/GO:0060078
